Organism: Saccharomyces cerevisiae S288C
Source: Gene Ontology annotations
Aspect: molecular function
Evidence codes: IBA biological aspect of ancestor; IEA electronic annotation; IGI genetic interaction; NAS non-traceable author statement

Genes annotated directly (1):
- GPI8: enables, IGI with UniProtKB:Q92643 PMID:10793132; IEA; IBA

Complexes and other annotated entities (1):
- GPI-anchor transamidase complex: enables, NAS PMID:15075373

GO term: GPI-anchor transamidase activity
Catalysis of the formation of the linkage between a protein and a glycosylphosphatidylinositol anchor. The reaction probably occurs by subjecting a peptide bond to nucleophilic attack by the amino group of ethanolamine-GPI, transferring the protein from a signal peptide to the GPI anchor.
Identifier: GO:0003923
Parent terms: is a cysteine-type endopeptidase activity; is a transferase activity, transferring nitrogenous groups
